Organism: Homo sapiens
Source: ChEA3 tissue library, cervix
Content: genes co-expressed with the factor in samples of this tissue

Co-expressed genes (300):
PLD5, HOMER2, ZNF808, GANC, CDC42EP3, RCAN3, ZNF718, RP11-255H23.2, CDH6, ADIPOQ, PCDHA12, SYNJ2BP-COX16, ZNF702P, ZNF525, SCEL, PRSS3, FOXA2, THSD1, MED6, MALL, LAT, HYDIN, COCH, CHST6, ZNF883,
KCNN3, TUBBP5, PRSS3P2, AC093642.5, AC025335.1, RP11-701H24.9, HDAC9, CHFR, LCE3A, AKTIP, SYNJ2BP, ANKRD6, SAA2, RPL23AP53, ZNF154, FSIP1, CHMP4A, ROCK1, RP13-644M16.4, ZFP92, IGKV1-35, RP11-111F5.5, RP11-74M13.6, DNAL1, SUGT1,
TPRG1, VN1R40P, TMPRSS11BNL, CREB1, VN1R34P, IVL, OR2AT1P, ZNF605, OR1R1, RP11-15H20.8, NCAM1, MISFA, PDXDC2P, TRBV11-3, FAM166AP4, TTC5, LASP1NB, AC129778.2, OR10G2, RP11-179A10.3, LINC00674, EXO5, SLC8A1, ASRGL1, ANO1,
TMEM265, TTC6, RPS4Y1, MED28P8, RP11-502F1.2, RP11-368M16.7, PIK3R6, ZNF625, RP11-756A22.7, FAM91A1, MYADM, GJB4, SPTLC1P1, AC007237.2, CERS6, RP11-108M9.5, USP17L1, ZNF137P, DNAAF4, P2RY1, RP11-212D3.2, ZNF256, TRAJ54, TF, SAA1,
ZNF518A, CSNK2A3, MBL1P, ARSLP1, RP11-1267H10.4, MAGI2, ZNF536, MAL2, ADH1B, RP1-37E16.12, SPECC1L-ADORA2A, AC027612.6, TCTN2, ZNF415, RP11-143N13.4, RP11-6L6.2, AC098826.5, DEFA5, KCTD16, OR5H6, OR51C1, OR7E140P, FRRS1L, ZNF404, CCND2P1,
VSTM4, VENTXP7, AC087499.9, SCNN1G, MEF2C, ADAMTS7P4, AC171558.1, RP11-1223D19.2, RHEX, RP11-204M4.2, ANO5, NLRP3P1, NSFL1C, AGAP9, PPP2R2D, DCP1A, CDH12, RP11-132M7.2, ZFP90, RPS9P1, TIE1, AC007327.6, IQANK1, AC171558.2, HNRNPA1P62,
SLC25A51, SPOPL, UGT2B17, YTHDF3, FAM25BP, MPEG1, C11orf97, HMGN2P9, RP11-402P6.9, ACMSD, SMIM26, FABP5P7, RP11-294C11.1, CYP4A27P, TRAJ37, FAM25A, LEF1, RP11-294C11.11, LCE3D, MUC12, CLCP1, APBA1, CTXND1, NXF2, ARHGEF38,
RP11-583F24.7, RP11-351O2.2, SLC28A2, LILRP2, OR5AH1P, RP11-294C11.3, KHDRBS2, CH17-212P11.5, MOCS1, TPTEP1, PRSS3P3, UGT2B7, OR2A25, NT5C1B, RP11-506B6.7, XKR5, EEF1DP2, ANG, KRT2, TPTE2P1, OR4N3P, RAET1L, ZNF43, CTD-2302A16.2, CAMK2A,
OR8B10P, GSTM5, CLCA4, RBFOX1, NCOR1P1, RP11-106M3.2, SPINK7, TMEM191A, SASH3, MGAT2, CGNL1, TRGV4, RP11-146B14.1, TPTE2P5, BEAN1, ST3GAL1P1, ZCCHC18, FAM90A1, VN1R37P, CCDC148, GLYATL1P1, CLCA1, AGAP13P, RP11-322N21.2, RNASE4,
IDS, AMY1B, SLC18A2, FGF11, RPSAP35, CTD-2666L21.1, TMEM260, RP11-241I20.5, RP11-453E17.3, DEFA6, GJA9, SRD5A2, OR1H1P, SEMA6A, AC092835.2, SLC16A12, RASA4DP, RP11-1223D19.1, CTC-352P4.1, OR5BC1P, RP11-815I9.3, RP11-434D12.1, FAM238B, ADIRF, RP11-467J12.4,
RPSAP41, AC244489.1, PPP1R2P5, RP11-294C11.9, ZNF564, UBE2Q2P1, SUGT1P3, RP11-15B24.5, CYP4F25P, VENTX, FMO2, CA3, GDF7, RP11-475I24.9, CTTNBP2NL, FLG, ADH1A, ZNF845, OVOL1, HSD3BP4, TAL1, RP11-248C1.3, ENTPD3, FUT4, CWC15,
TP53TG3D, RP11-211N8.3, IFT38, AC108938.5, CHST4, GLUD2, CKS1BP7, BMS1P12, NKX6-2, XYLT1, ZNF22, GLYATL1P2, SYT14P1, RP11-262H14.11, RP11-794P6.2, SERTAD4BP, TRBV11-1, RP11-218C23.1, R3HDM2P1, UBE2L4, HSFY2, OR5B10P, CCDC179, OR2A9P, CLSTN2

Transcription factor: ZNF813 (zinc finger protein 813)
